Cell type: Goblet cells, Colon
Species: Homo sapiens
Database: singleCellBase
Subtypes: Mitotic goblet
Papers: Mucosal Profiling of Pediatric-Onset Colitis and IBD Reveals Common Pathogenics and Therapeutic Pathways
Tissue: Colon

Markers, PMID 31730855 (34):
- PPP1R3E (protein phosphatase 1 regulatory subunit 3E)
- SRSF2 (serine and arginine rich splicing factor 2)
- TUBA4A (tubulin alpha 4a)
- CRACR2A (calcium release activated channel regulator 2A)
- PHPT1 (phosphohistidine phosphatase 1)
- XRRA1 (X-ray radiation resistance associated 1)
- ADCK5 (aarF domain containing kinase 5)
- NUDT8 (nudix hydrolase 8)
- MAMDC4 (MAM domain containing 4)
- HAUS5 (HAUS augmin like complex subunit 5)
- POLD1 (DNA polymerase delta 1, catalytic subunit)
- NCF1 (neutrophil cytosolic factor 1)
- KMT5A (lysine methyltransferase 5A)
- CREB3L4 (cAMP responsive element binding protein 3 like 4)
- TAF15 (TATA-box binding protein associated factor 15)
- KAZALD1 (Kazal type serine peptidase inhibitor domain 1)
- BAIAP2 (BAR/IMD domain containing adaptor protein 2)
- SMPD4 (sphingomyelin phosphodiesterase 4)
- C1orf35 (chromosome 1 open reading frame 35)
- SLC4A7 (solute carrier family 4 member 7)
- FANCA (FA complementation group A)
- NOP56 (NOP56 ribonucleoprotein)
- NISCH (nischarin)
- ZNF778-DT (ZNF778 divergent transcript)
- NPIPB5 (nuclear pore complex interacting protein family member B5)
- PCNT (pericentrin)
- SPEN-AS1 (SPEN antisense RNA 1)
- XPC (XPC complex subunit, DNA damage recognition and repair factor)
- POU2AF3 (POU class 2 homeobox associating factor 3)
- FZR1 (fizzy and cell division cycle 20 related 1)
- FAM1
- CHD9 (chromodomain helicase DNA binding protein 9)
- LUC7L3 (LUC7 like 3 pre-mRNA splicing factor)
- BRD2 (bromodomain containing 2)

Markers, PMID 31730855 (34):
- XPC (XPC complex subunit, DNA damage recognition and repair factor)
- PCNT (pericentrin)
- SPEN-AS1 (SPEN antisense RNA 1)
- SLC4A7 (solute carrier family 4 member 7)
- CRACR2A (calcium release activated channel regulator 2A)
- CREB3L4 (cAMP responsive element binding protein 3 like 4)
- BAIAP2 (BAR/IMD domain containing adaptor protein 2)
- HAUS5 (HAUS augmin like complex subunit 5)
- C1orf35 (chromosome 1 open reading frame 35)
- LUC7L3 (LUC7 like 3 pre-mRNA splicing factor)
- PPP1R3E (protein phosphatase 1 regulatory subunit 3E)
- ZNF778-DT (ZNF778 divergent transcript)
- NPIPB5 (nuclear pore complex interacting protein family member B5)
- POU2AF3 (POU class 2 homeobox associating factor 3)
- FZR1 (fizzy and cell division cycle 20 related 1)
- KMT5A (lysine methyltransferase 5A)
- NISCH (nischarin)
- NUDT8 (nudix hydrolase 8)
- ADCK5 (aarF domain containing kinase 5)
- MAMDC4 (MAM domain containing 4)
- BRD2 (bromodomain containing 2)
- SRSF2 (serine and arginine rich splicing factor 2)
- KAZALD1 (Kazal type serine peptidase inhibitor domain 1)
- PHPT1 (phosphohistidine phosphatase 1)
- FAM1
- XRRA1 (X-ray radiation resistance associated 1)
- TAF15 (TATA-box binding protein associated factor 15)
- NCF1 (neutrophil cytosolic factor 1)
- POLD1 (DNA polymerase delta 1, catalytic subunit)
- FANCA (FA complementation group A)
- CHD9 (chromodomain helicase DNA binding protein 9)
- NOP56 (NOP56 ribonucleoprotein)
- TUBA4A (tubulin alpha 4a)
- SMPD4 (sphingomyelin phosphodiesterase 4)

Markers, PMID 31730855 (35):
C3orf52, PYCR1, MGLL, UNC13B, GSE1, RNASET2, ICA1, ATP2C2, SLC22A23, PCBD1, XIST, TSPA, HYI, WNK2, GALE, SMIM14, KDELR1, NPW, TUBA4A, NUMA1, SEC61G, TXNIP, NOP53, RPS20, ARFIP2,
GRK2, FAM13A, SNHG18, ABLIM1, LMAN1, TRPT1, MCTP2, KDELR2, TM4SF5, NUDT22

Markers, PMID 31730855 (35):
C3orf52 TM4SF5 TXNIP GSE1 RNASET2 ABLIM1 MGLL GALE PCBD1 ARFIP2 SMIM14 SLC22A23 ICA1 ATP2C2 NUMA1 KDELR1 TSPA TRPT1 SEC61G XIST TUBA4A WNK2 SNHG18 RPS20 HYI
PYCR1 KDELR2 NPW NUDT22 GRK2 LMAN1 UNC13B MCTP2 FAM13A NOP53
